BMP receptor complex (GO:0070724)
Rattus norvegicus, miEAA, GO Annotations indirect mature

microRNAs (7):
rno-miR-30e-5p, rno-miR-30c-5p, rno-miR-290, rno-miR-30b-5p, rno-miR-382-5p, rno-miR-130a-3p, rno-miR-30a-5p
